tropomyosin binding
Xenopus tropicalis, Gene Ontology annotations

Binding to tropomyosin, a protein associated with actin filaments both in cytoplasm and, in association with troponin, in the thin filament of striated muscle.

Identifier: GO:0005523
Parent terms: is a cytoskeletal protein binding
Aspect: molecular function
Evidence codes: IBA biological aspect of ancestor; IEA electronic annotation

Genes annotated directly (3):
- tmod1 (tropomodulin 1): enables, IEA
- tmod4 (tropomodulin 4): enables, IEA
- lmod1 (leiomodin 1): enables, IEA

Genes annotated directly: enables, IEA; IBA (4):
lmod3, lmod2, tmod3, tmod2

Genes annotated directly: enables, IBA (4):
- tnnt1 (troponin T1, slow skeletal type)
- tnnt2 (troponin T2, cardiac type)
- snx25 (sorting nexin 25)
- tnnt3 (troponin T3, fast skeletal type)
